M2R
Caenorhabditis elegans, Alliance of Genome Resources curated wild-type expression

Pharyngeal motorneurons

Identifier: WBbt:0004473
Parent terms: is a M2 neuron

Genes expressed here (47):
- C10C6.7 (uncharacterized protein): (Nematoda Life Stage, in situ reporter) PMID:26949257
- ceh-100 (Homeobox domain-containing protein): (L4 larva Ce, expression assay) PMID:32814896
- ceh-21 (Homeobox protein ceh-21): (L4 larva Ce, in situ reporter) PMID:32814896
- ceh-30 (Homeobox protein ceh-30): (L4 larva Ce, in situ reporter) PMID:32814896
- ceh-34 (Homeobox protein ceh-34): (L4 larva Ce, in situ reporter) PMID:32814896; (Nematoda Life Stage, in situ reporter) PMID:20713707
- ceh-38 (Homeobox protein ceh-38;One cut domain family member): (L4 larva Ce, in situ reporter) PMID:32814896
- ceh-39 (Homeobox protein ceh-39): (L4 larva Ce, in situ reporter) PMID:32814896
- ceh-41 (Homeobox domain-containing protein): (L4 larva Ce, in situ reporter) PMID:32814896
- ceh-44 (Homeobox protein cut-like ceh-44): (L4 larva Ce, expression assay) PMID:32814896
- ceh-48 (One cut domain family member): (L4 larva Ce, in situ reporter) PMID:32814896
- ceh-58 (Homeobox domain-containing protein): (L4 larva Ce, expression assay) PMID:32814896
- ceh-74 (Homeobox domain-containing protein): (L4 larva Ce, in situ reporter) PMID:32814896
- ceh-82 (Homeobox domain-containing protein): (L4 larva Ce, in situ reporter) PMID:32814896
- ceh-88 (Homeobox domain-containing protein): (L4 larva Ce, in situ reporter) PMID:32814896
- ceh-89 (Homeodomain-only protein): (L4 larva Ce, expression assay) PMID:32814896
- cysl-1 (Cysteine synthase 1): (Nematoda Life Stage, in situ reporter) PMID:22405203
- dkf-1 (Serine/threonine-protein kinase dkf-1): (Nematoda Life Stage, in situ reporter) PMID:16613841
- exc-7 (RRM domain-containing protein): (newly molted young adult hermaphrodite Ce, expression assay) PMID:32550450
- flp-18 (SVPGVLRF-amide 3): (Nematoda Life Stage, in situ reporter) PMID:15236235; (Nematoda Life Stage, in situ reporter) PMID:14555955
- flp-21 (GLGPRPLRF-amide): (Nematoda Life Stage, in situ reporter) PMID:28143932; (Nematoda Life Stage, in situ reporter) PMID:15236235; 2 more
- gpla-1 (Bursicon): (Nematoda Life Stage, immunohistochemistry) PMID:19735483
- ins-27 (INSulin related): (Nematoda Life Stage, in situ reporter) PMID:33984269
- inx-12 (Innexin-12): (Nematoda Life Stage, in situ reporter) PMID:19621339
- inx-13 (Innexin): (Nematoda Life Stage, in situ reporter) PMID:19621339
- irx-1 (Putative iroquois-class homeodomain protein irx-1): (L4 larva Ce, in situ reporter) PMID:32814896
- lin-41 (Protein lin-41): (Nematoda Life Stage, expression assay) PMID:35622497
- lury-1 (LURY-1-2): (L4 larva Ce, in situ reporter) PMID:28847365; (Nematoda Life Stage, in situ reporter) PMID:28847365
- ncam-1 (NCAM (neural cell adhesion molecule) homolog): (Nematoda Life Stage, in situ reporter) PMID:19341471
- nlp-13 (Neuropeptide-Like Protein): (Nematoda Life Stage, in situ reporter) PMID:11717458
- nlp-3 (Neuropeptide-Like Protein): (Nematoda Life Stage, in situ reporter) PMID:11717458
- pac-1 (GTPase-activating protein pac-1;PH domain-containing protein;Rho-GAP domain-containing protein): (Nematoda Life Stage, in situ reporter) PMID:7581455
- paqr-2 (Adiponectin receptor protein): (Nematoda Life Stage, in situ reporter) PMID:21712952
- pnc-1 (nicotinamidase): (Nematoda Life Stage, in situ reporter) PMID:24753121
- ric-19 (Resistance to inhibitors of cholinesterase protein 19): (Nematoda Life Stage, in situ reporter) PMID:12885562; (Nematoda Life Stage, in situ reporter) PMID:11029035
- rig-6 (Contactin rig-6): (Nematoda Life Stage, in situ reporter) PMID:23123963
- ser-7 (G-protein coupled receptors family 1 profile domain-containing protein): (Nematoda Life Stage, in situ reporter) PMID:16204223
- tbx-2 (T-box protein 2): (Nematoda Life Stage, in situ reporter) PMID:14750151; (Nematoda Life Stage, immunohistochemistry) PMID:14750151
- ten-1 (EGF-like domain-containing protein;Teneurin-1;Tox-GHH domain-containing protein): (Nematoda Life Stage, in situ reporter) PMID:20497576
- trxr-1 (Thioredoxin reductase 1;thioredoxin-disulfide reductase): (Nematoda Life Stage, in situ reporter) PMID:22836943
- ttx-1 (Homeobox protein ttx-1): (L4 larva Ce, expression assay) PMID:32814896
- unc-17 (Vesicular acetylcholine transporter unc-17): (Nematoda Life Stage, in situ reporter) PMID:33378642; (Nematoda Life Stage, in situ reporter) PMID:26705699; 1 more
- unc-46 (Lysosome-associated membrane glycoprotein 5): (Nematoda Life Stage, in situ reporter) PMID:27740909
- unc-47 (Vesicular GABA transporter): (Nematoda Life Stage, in situ reporter) PMID:27740909
- unc-7 (Innexin;Innexin unc-7): (Nematoda Life Stage, in situ reporter) PMID:26156999
- unc-8 (Degenerin unc-8): (Nematoda Life Stage, in situ reporter) PMID:33378642
- zag-1 (Zinc finger E-box-binding homeobox protein zag-1): (L4 larva Ce, in situ reporter) PMID:32814896
- zig-4 (Zwei Ig domain protein zig-4): (Nematoda Life Stage, in situ reporter) PMID:11809975
